# L-tryptophan 2,3-dioxygenase activity

Organism: Danio rerio
Source: Gene Ontology annotations
Aspect: molecular function
Evidence codes: IBA biological aspect of ancestor; IEA electronic annotation; ISS sequence or structural similarity

Catalysis of the reaction: L-tryptophan + O2 = N-formyl-L-kynurenine.

Genes annotated directly (2):
- tdo2a (tryptophan 2,3-dioxygenase a): enables, IEA; ISS; IBA
- tdo2b (tryptophan 2,3-dioxygenase b): enables, IEA; ISS; IBA

Identifier: GO:0004833
Synonyms: indoleamine-pyrrole 2,3-dioxygenase activity; tryptophan 2,3-dioxygenase activity
Parent terms: is a oxidoreductase activity, acting on single donors with incorporation of molecular oxygen, incorporation of two atoms of oxygen
